MIR19B1 (Homo sapiens): relations recorded in curated interaction databases

MIR19B1 interacts with AIMP1 (BioGRID) [PMID 28431233]; AIMP2 (BioGRID) [PMID 28431233]; APOBEC3B (BioGRID) [PMID 28431233]; AQR (BioGRID) [PMID 28431233]; ATF1 (BioGRID) [PMID 28431233]; C1QBP (BioGRID) [PMID 28431233]; CELF1 (BioGRID) [PMID 28431233]; CELF2 (BioGRID) [PMID 28431233]; CPSF1 (BioGRID) [PMID 28431233]; CPSF2 (BioGRID) [PMID 28431233]; CPSF3 (BioGRID) [PMID 28431233]; CPSF4 (BioGRID) [PMID 28431233]; CPSF6 (BioGRID) [PMID 28431233]; CPSF7 (BioGRID) [PMID 28431233]; CRTAP (BioGRID) [PMID 28431233]; CSTF3 (BioGRID) [PMID 28431233]; DARS1 (BioGRID) [PMID 28431233]; DDX1 (BioGRID) [PMID 28431233]; DDX21 (BioGRID) [PMID 28431233]; DDX3X (BioGRID) [PMID 28431233]; DHX36 (BioGRID) [PMID 28431233]; DHX37 (BioGRID) [PMID 28431233]; EIF2AK2 (BioGRID) [PMID 28431233]; EPRS1 (BioGRID) [PMID 28431233]; ERAL1 (BioGRID) [PMID 28431233].
MIR19B1 interacts with ESRP1 (BioGRID) [PMID 28431233]; FAM98A (BioGRID) [PMID 28431233]; FIP1L1 (BioGRID) [PMID 28431233]; FUS (BioGRID) [PMID 28431233]; G3BP2 (BioGRID) [PMID 28431233]; HARS2 (BioGRID) [PMID 28431233]; HNRNPA0 (BioGRID) [PMID 28431233]; HNRNPA1 (BioGRID) [PMID 28431233]; HNRNPA2B1 (BioGRID) [PMID 28431233]; HNRNPA3 (BioGRID) [PMID 28431233]; HNRNPF (BioGRID) [PMID 28431233]; HNRNPH1 (BioGRID) [PMID 28431233]; HNRNPH2 (BioGRID) [PMID 28431233]; HNRNPH3 (BioGRID) [PMID 28431233]; HNRNPK (BioGRID) [PMID 28431233]; HNRNPL (BioGRID) [PMID 28431233]; HNRNPM (BioGRID) [PMID 28431233]; HNRNPR (BioGRID) [PMID 28431233]; IARS1 (BioGRID) [PMID 28431233]; IGF2BP1 (BioGRID) [PMID 28431233]; IGF2BP2 (BioGRID) [PMID 28431233]; IGF2BP3 (BioGRID) [PMID 28431233]; KARS1 (BioGRID) [PMID 28431233]; KNOP1 (BioGRID) [PMID 28431233]; LARP7 (BioGRID) [PMID 28431233].
MIR19B1 interacts with LARS1 (BioGRID) [PMID 28431233]; LIN28A (BioGRID) [PMID 28431233]; LIN28B (BioGRID) [PMID 28431233]; LRPPRC (BioGRID) [PMID 28431233]; MARS1 (BioGRID) [PMID 28431233]; MATR3 (BioGRID) [PMID 28431233]; MSI2 (BioGRID) [PMID 28431233]; MYEF2 (BioGRID) [PMID 28431233]; NOL6 (BioGRID) [PMID 28431233]; NONO (BioGRID) [PMID 28431233]; NUDT21 (BioGRID) [PMID 28431233]; P3H1 (BioGRID) [PMID 28431233]; PATL1 (BioGRID) [PMID 28431233]; PDCD11 (BioGRID) [PMID 28431233]; PLOD1 (BioGRID) [PMID 28431233]; PRMT1 (BioGRID) [PMID 28431233]; PTBP1 (BioGRID) [PMID 28431233]; PTBP3 (BioGRID) [PMID 28431233]; PUF60 (BioGRID) [PMID 28431233]; PUM1 (BioGRID) [PMID 28431233]; PURA (BioGRID) [PMID 28431233]; QARS1 (BioGRID) [PMID 28431233]; RARS1 (BioGRID) [PMID 28431233]; RBBP6 (BioGRID) [PMID 28431233]; RBFOX2 (BioGRID) [PMID 28431233].
MIR19B1 interacts with RBM12B (BioGRID) [PMID 28431233]; RBM14 (BioGRID) [PMID 28431233]; RBM14-RBM4 (BioGRID) [PMID 28431233]; RBM4 (BioGRID) [PMID 28431233]; RBMS2 (BioGRID) [PMID 28431233]; RTCB (BioGRID) [PMID 28431233]; SF3A1 (BioGRID) [PMID 28431233]; SF3B1 (BioGRID) [PMID 28431233]; SF3B2 (BioGRID) [PMID 28431233]; SF3B3 (BioGRID) [PMID 28431233]; SF3B4 (BioGRID) [PMID 28431233]; SFPQ (BioGRID) [PMID 28431233]; SPOUT1 (BioGRID) [PMID 28431233]; SUGP2 (BioGRID) [PMID 28431233]; SYMPK (BioGRID) [PMID 28431233]; SYNCRIP (BioGRID) [PMID 28431233]; TAF15 (BioGRID) [PMID 28431233]; TRA2A (BioGRID) [PMID 28431233]; TRA2B (BioGRID) [PMID 28431233]; U2SURP (BioGRID) [PMID 28431233]; UPF1 (BioGRID) [PMID 28431233]; UTP20 (BioGRID) [PMID 28431233]; WDR33 (BioGRID) [PMID 28431233]; WWP1 (BioGRID) [PMID 28431233]; WWP2 (BioGRID) [PMID 28431233].
MIR19B1 interacts with YBX1 (BioGRID) [PMID 28431233]; YBX2 (BioGRID) [PMID 28431233]; YBX3 (BioGRID) [PMID 28431233]; ZNF346 (BioGRID) [PMID 28431233]; ZNF385A (BioGRID) [PMID 28431233].